Disease: schizophrenia 15
Species: Mus musculus
Database: Alliance of Genome Resources disease annotations
Description: A schizophrenia that has material basis in a mutation of the SHANK3 gene on chromosome 22q13.33.
Identifier: DOID:0070091
Synonyms: SCZD15
Parent terms: is a autosomal dominant disease; is a schizophrenia
Evidence codes: IEA electronic annotation

Associated genes (1):
- Shank3 (SH3 and multiple ankyrin repeat domains 3): implicated via orthology, IEA based on SHANK3 (Hsa)
